Organism: Sus scrofa
Source: Gene Ontology annotations
Aspect: biological process
Evidence codes: IEA electronic annotation

Genes annotated directly: involved in, IEA (4):
CDX1, CDX2, DLL1, LFNG

GO term: regulation of somitogenesis
Any process that modulates the frequency, rate or extent of somitogenesis.
Identifier: GO:0014807
Parent terms: is a regulation of anatomical structure morphogenesis; is a regulation of multicellular organismal process
Regulates: regulates somitogenesis
